cell wall pectin biosynthetic process
Arabidopsis thaliana, Gene Ontology annotations

The chemical reactions and pathways resulting in the formation of pectin, a polymer containing a backbone of alpha-1,4-linked D-galacturonic acid residues, as part of the organization and biogenesis of the cell wall.

Identifier: GO:0052325
Synonyms: cell wall pectin biosynthesis
Parent terms: is a pectin biosynthetic process; is a cell wall pectin metabolic process; is a cell wall polysaccharide biosynthetic process; part of plant-type cell wall biogenesis
Child terms with annotated genes: homogalacturonan biosynthetic process (4); rhamnogalacturonan II biosynthetic process (6)
Aspect: biological process
Evidence codes: IBA biological aspect of ancestor; IGI genetic interaction; IMP mutant phenotype

Genes annotated directly (7):
- GAUT13 (galacturonosyltransferase 13): acts upstream of or within, IGI with GAUT14 PMID:23709340 | involved in, IBA
- MSR1 (O-fucosyltransferase family protein): involved in, IMP PMID:22966747; IBA
- MSR2 (O-fucosyltransferase family protein): involved in, IMP PMID:22966747; IBA
- GAUT14 (galacturonosyltransferase 14): acts upstream of or within, IGI with GAUT13 PMID:23709340 | involved in, IBA
- AT3G26370 (O-fucosyltransferase family protein): involved in, IMP PMID:27091363; IBA
- RWP1 (HXXXD-type acyl-transferase family protein): acts upstream of or within, IMP PMID:19846769
- AT2G32580 (transmembrane protein, putative (DUF1068)): acts upstream of or within, IMP PMID:37939087

Further genes annotated to more specific terms (10):
AtkdsA1, ATKDSA2, GAUT1, GAUT2, MGP4, QUA1, RGXT1, RGXT2, RGXT3, TSD2
